primary hypertrophic osteoarthropathy
Caenorhabditis elegans, Alliance of Genome Resources disease annotations

A condition chiefly characterized by thickening of the skin of the head and distal extremities, deep folds and furrows of the skin of the forehead, cheeks, and scalp, SEBORRHEA; HYPERHIDROSIS; periostosis of the long bones, digital clubbing, and spadelike enlargement of the hands and feet. It is more prevalent in the male, and is usually first evident during adolescence. Inheritance is primarily autosomal recessive, but an autosomal dominant form exists.

Identifier: DOID:14283
Synonyms: clubbing of digits; COA; cranioosteoarthropathies; Cranioosteoarthropathy; Digital Clubbing, Isolated Congenital; hereditary acropachies
Parent terms: is a bone disease; is a syndrome; is a arthropathy; is a genetic disease
Evidence codes: IEA electronic annotation

Associated genes (1):
- F21G4.1 (Solute carrier organic anion transporter family member): implicated via orthology, IEA based on SLCO2A1 (Hsa)
